STAT3 22323479 ChIP-Seq MACROPHAGE Mouse
Mus musculus, Enrichr library ChEA 2022

Study: PMID:22323479
Set type: target genes near binding peaks of a transcription factor in ChIP experiments
Resource: https://maayanlab.cloud/chea3/

Genes (32):
Mcm3, Socs3, Ppp1r3b, Ppp1r12a, Dusp18, Psmb6, Ccni, Cebpa, Stat3, Crip1, Sh3bp4, Sema4c, Rin3, Nbas, Usp32, Scarb1, Cry1, Rptor, Eps15, Mrps2, Bcl3, Scyl2, Chd9, Eapp, Aig1,
Dip2c, Pik3r1, Tut1, Csrp2, Dsel, Ccdc59, Pde4d
